# translesion synthesis

Organism: Candida albicans SC5314
Source: Gene Ontology annotations
Aspect: biological process
Evidence codes: IBA biological aspect of ancestor; IEA electronic annotation

The replication of damaged DNA by synthesis across a lesion in the template strand; a specialized DNA polymerase or replication complex inserts a defined nucleotide across from the lesion which allows DNA synthesis to continue beyond the lesion. This process can be mutagenic depending on the damaged nucleotide and the inserted nucleotide.

Genes annotated directly (3):
- POL30 (proliferating cell nuclear antigen): involved in, IBA
- RAD32 (DNA-directed DNA polymerase eta): acts upstream of or within, IEA
- REV3 (Rev3p): acts upstream of or within, IEA

Further genes annotated to more specific terms (2):
- DPB2 (DNA polymerase epsilon noncatalytic subunit)
- REV1

Identifier: GO:0019985
Synonyms: bypass DNA synthesis
Parent terms: is a DNA damage tolerance; is a DNA synthesis involved in DNA replication
Child terms with annotated genes: error-prone translesion synthesis (5); error-free translesion synthesis (1)
